ANAC087 binding targets
Arabidopsis thaliana, Plant Cistrome DAP-seq (O'Malley et al. 2016)

Family: NAC
Product: NAC domain containing protein 87
GEO sample: GSM1925568
Assay: DAP-seq on native, methylated leaf genomic DNA
Peaks: 2280
Target rule: peak summit from 1,000 bp upstream to 200 bp downstream of the gene start

Genes with a peak near their start (767):
AT1G62520, AT3G26460, AT2G29930, CIP4, AT4G32790, AT2G21760, ORP3B, AT3G21781, AT4G32440, MIOX2, RFC1, SK13, AT1G26650, AT3G53490, HDG7, AT1G50870, NUDT10, AT4G35670, AT4G11680, AT1G35420, ABCI16, AT5G16920, PSF2, PSD2, AT3G46890,
RBOHB, AT4G33860, AT4G09130, AT1G76010, ANNAT4, AT2G39855, AT3G02590, AT1G50070, FAB1B, AT1G11860, AT4G31330, AT5G18910, AT5G07600, AT3G47660, AT3G06220, HEMB1, AT2G29040, NMT1, CDC25, IAA29, BIP3, AT4G00895, GLTP1, AT4G34930, iqd2,
AT1G33670, TRXF2, AT1G53560, XTH21, AT3G12850, AT4G39345, AT2G22660, AT5G52780, AT5G60070, AT2G43018, AT1G16905, AT1G48510, ACYB-2, AT5G04000, AT1G72620, AT5G06750, AT4G36790, EIR1, AGL86, AT3G32040, MBD9, AT3G63290, ROPGEF10, AT4G10860, PHOT1,
AT1G70380, MIR169a, OTP86, AT4G05494, VSP1, DEG3, WIH3, AT1G72290, AT5G01225, GATA23, AT5G67640, AT3G13404, AT3G09162, EXPA10, AT4G32930, TIM17-1, DRT112, AT5G37050, AT4G38870, AT1G54220, AT1G32910, AT1G52550, AT5G44345, SAL2, AT1G33530,
AT5G24820, MIR162a, AT4G16745, AT4G10820, AT1G20520, AT4G30310, AT3G43750, AT2G19920, AT4G30050, AT3G61290, AT3G04150, AT3G53930, AT5G60520, RLP55, AT4G11910, APK2A, AT5G51500, STP6, AT5G25430, BLH11, AT3G51325, AIRP2, AT3G01450, AT5G16420, AT5G42490,
AT5G26114, AT1G20920, AT5G54130, AT1G13520, AT2G43960, MAP65-2, AT3G26010, CIPK17, DCL4, AT1G78820, AT3G21790, UGT76C1, AIG1, GGPS3, BZIP49, MKK8, AT1G63530, ABCB17, AT5G37220, AT4G31070, AT4G36700, AT1G27700, NIC3, AT3G05350, AT3G18680,
AT2G46170, TRM3, AT5G38610, TASIR-ARF, AT1G65830, AT4G36610, AT2G03610, AT1G30755, AT1G78940, AOX1B, AT1G70550, MGD1, MIR156h, AT3G15770, AT2G07213, AT3G17530, AT2G16990, AT3G26140, AT1G08125, AT2G42520, SNOR105, AT2G01010, AAE17, AT3G53550, ASL1,
AT5G48690, AT5G44960, CNGC16, AT2G26100, CYCA3;3, AT3G11560, AT1G55210, AT1G01180, AT1G46840, AT1G08790, GLP4, AT5G52270, AT1G67856, PPH, AT2G32130, AT2G33300, AT5G46105, IAA18, AT4G00893, AT1G21140, SmD3, AT5G24940, PLA2A, AT5G39390, UGD2,
AT1G01453, AT3G48020, RD19, HB2, MYB16, AT1G02670, AT5G61390, ATL1F, NAC048, HO4, MIR822, AT3G11770, AT3G58820, AT3G04330, AT4G09970, AT4G09100, AT3G58250, SRP2, NHL25, AT1G16770, AT3G59170, AT1G63950, AT5G11620, AT5G14890, AT3G55890,
AT4G05265, AT2G02900, ABAP1, AT1G04340, AT5G46490, AT3G51360, AT3G49725, AT4G09940, AT1G03990, AT4G08730, AT5G22190, ABCA3, AT3G06890, AT3G48450, AT3G15960, TSD2, AT5G55840, GGP3, AT5G37200, AT1G72420, AT1G15860, G3Pp2, AT2G24550, AT3G02100, COBL10,
AT3G16851, RCAR1, AT5G26300, UMAMIT20, AT5G54375, GAE5, BHLH100, AT1G49900, AT1G11240, AT3G07570, AT5G48710, NOXY2, AT5G05750, BHLH101, FUR1, AT4G39530, RFL1, AT4G30030, NHX6, ALS3, TPS10, BPS3, AT5G26100, AT1G32470, AT1G65170,
AT3G20200, PERK11, AT5G65130, AT2G18330, AT5G38270, AT5G09770, AT5G57070, MYB85, AT2G14500, AT1G30830, AT5G24879, AT3G19508, DAZ2, AT5G56520, AT1G30757, AT4G28330, AT1G53542, AT1G62690, AT4G03200, LCR76, AT3G58020, AT4G09300, AT3G56350, AT3G12420, SLK2,
AT2G03850, AT1G34520, AT1G27050, AT1G50110, DBR1, XTH19, AT4G30872, AT5G13810, SDH1-2, AT3G44006, AT2G26490, PUP6, SPPL5, GATA19, ChiC, GH9B16, AT1G30910, AT3G04200, AT5G42050, NAC010, PERK14, OFP4, AT2G01021, AT4G25920, AT1G60370,
AT2G32050, AT5G61400, AT5G24810, AT2G22650, AT3G04350, CID13, KLCR1, AT3G17152, AT1G18960, AT1G69630, AT4G33150, AT1G29100, PPR336, AT2G38790, AT1G26390, AT5G52420, STN7, AT4G00780, AT1G67000, CYP76C2, BGLU46, CYP86C2, AT2G35430, SK42, CRK36,
AT4G20100, AT4G11690, AT5G55055, WAK3, AT1G53930, UXS3, CRF8, AT2G23400, PWD, MIR164a, AT5G44630, AT2G08986, AT1G02540, WRKY75, RNS1, AT5G67540, FLS5, AT1G21529, AT5G14602, AT1G49390, ROPGEF9, C2, AT3G48209, AT1G43010, KPL,
DBE1, NIP1;2, AT1G21350, AT1G05990, AT2G29780, AT2G41473, AT1G50120, CKS, AT2G42180, AT2G15325, NAC001, AT1G34340, RBL4, BUB3.2, AT4G31620, AT2G44390, YUC10, AT5G24880, AT4G10360, UMAMIT24, AT5G55060, HA8, PRK, TUB4, PAP1,
AT3G51320, AT2G01020, SKIP1, AT3G15040, AT3G14855, GSTU14, AT3G10580, AT1G49560, UGLYAH, AT1G57565, AT5G66070, BG3, AT3G01202, AT1G73340, ARA7, AT1G76892, RLP30, AT4G32960, AT1G01170, GAD5, PHV, AT1G61880, LTL1, APX3, AT3G20220,
ABCG35, AT1G28040, AT5G14990, AT4G03290, AT5G18920, RIC5, AT5G37210, AT1G34490, AT1G64010, AT3G07150, AT3G41761, AT3G63360, AT4G05260, AT4G22265, AT3G27860, AT1G61420, AT1G58122, SUMO1, NF-YB12, TIR1, AT3G45760, AT2G44400, AT3G12540, AT4G28430, p24beta2,
PIPK11, AT5G25420, AT1G26430, OFP17, GL2, AT5G19870, AT3G60110, THH1, AIP3, SEC15A, PHB5, AT2G29870, AT4G39670, WAK5, AT2G44360, AT2G45910, ACR8, CVL1, MC5, NF-YB3, CLL1, CRK13, TRFL4, AT5G57345, AT1G67855,
AT2G16586, AT1G34050, AT4G33980, ALDH3H1, ARO1, AT3G01190, AT5G58412, APX5, AT4G08740, ILL5, AT5G25320, AT2G42480, PR4, AT3G11385, CLPR4, GSTF12, MAP2B, AT1G19390, ERO1, AT1G58037, AT3G21338, AT1G11510, AL7, AT3G51090, AT1G78990,
HR4, AT4G33970, AT3G46800, AT2G02890, AT1G22660, RALFL20, AT1G32250, AT1G03365, AT1G29020, GSTU7, AT1G73480, BCS1, CEN2, NEK4, AT2G34380, AT5G02570, AT3G57950, LCR15, AT3G28510, AT3G18860, AT5G60080, U6-29, LCR54, PDE337, AT3G57720,
RPN12b, AT4G32785, AT4G16050, AT3G08670, AT2G07687, AT1G53815, ABCI9, RLM1, AT3G13010, AT1G78720, YSL2, AT1G68526, OPT5, PIN1, CYP86C3, CKL13, AT5G61890, AT2G42190, AT3G49051, AT1G53541, ABCA8, ESP, AT4G25070, AT2G44930, AT2G37160,
AT5G03452, AT4G10955, MT1C, AT4G11700, GRH1, GAMMA-VPE, OBP4, AT1G02550, AT4G32924, 3BETAHSD/D1, AT5G15570, RR20, NAC053, AT5G37140, ABCG31, NAC052, AT5G28320, RLP50, ANAC087, AT1G08040, RLP40, AT5G18850, GNA1, AT3G58210, CDKC;1,
AT4G37409, CYP711A1, AT4G31240, LCR38, AT3G51670, CDG1, ACHT3, hemf2, AT3G16350, AT2G41415, CLE10, AT1G07190, AT2G19410, GER1, AT5G07610, AT2G34890, AT1G64020, AT2G40450, AT2G41150, CLE9, AT3G53940, AT5G60730, HCHIB, SDG21, AT4G09440,
DPE1, NAC083, AT3G41979, CYP72A7, AT5G15190, sks14, AT4G09120, AT1G11800, AT5G40040, AT1G53543, AT1G42980, AT4G18080, AT2G43700, AT4G31248, AT5G35610, AT5G10340, AT3G44400, AT4G29030, ABCA7, FHY1, DES-1-LIKE, AT1G28700, PDLP8, AT4G15040, AT5G60060,
AT5G44375, AT5G33370, AT5G25560, AT2G42910, CGL1, SHH1, AT3G49305, AT2G37660, AT5G43520, AT1G58120, AT1G49110, AT3G47180, AT5G03450, CLPP3, ANX2, AT3G06880, AT2G34030, AT4G31460, AT2G41170, BAG2, AT5G49350, AT5G38386, AT1G49610, RALFL19, AT3G19790,
BRH1, AT3G50751, GFAT, AT4G00560, RLP36, SK2, PDK1, SAP7, AT4G24440, AT3G63270, AT3G05150, IDH-IV, ICK1, ERL1, AT3G59240, LOX2, AT1G31550, SWEET2, UGE5, VIP1, AT1G11520, AT1G06923, PTEN1, emb2731, PAB1,
AT2G18193, AT1G43666, AT1G53820, AT3G09850, AT1G80150, TRFL1, AT2G38410, BAM2, AT5G57510, AT2G38420, AT3G16510, AT1G61450, AT5G42850, LPAT5, AT3G28570, AT5G24570, ABCC5, GME, PAP28, AT5G53490, AT4G05240, AT3G58877, AT3G02330, AIRP1, AT3G45390,
CRD1, AT5G13380, AT3G56360, AT1G66130, AT2G01023, AT1G26400, AT1G48400, AT5G57730, AT5G06755, VSR7, AT3G24250, ABCC10, AT3G18670, AT4G05270, AT1G53550, scpl36, AT1G53660, RGP3, AT1G47280, RKD4, AT4G38540, AT2G18720, CSLB01, AT4G25580, AT3G60560,
AT5G37320, AT3G09860, CCL, AT4G26830, AT2G32600, AT1G61440, AT2G42485, AT3G62260, AT1G23510, WOX10, SK21, APO1, AT5G51260, AT5G44550, AT3G50910, AT3G13403, EMB2758, GSTF7, ACS8, AT3G19615, AT4G38250, PAO2, AT1G03670, OPR2, AT1G23250,
AT2G17740, AT2G18721, AT3G03405, AT3G49440, HIR2, AT1G80230, EC1.2, AT4G10507, AT1G61470, AT4G14530, RLP20, AT1G48970, AT2G18860, AT1G60505, AT1G29720, AGL83, AT3G28610
